NOB1 (Homo sapiens): relations recorded in curated interaction databases

NOB1 interacts with ANKHD1 (IntAct/BioGRID) [PMID 28514442, 33961781]; ANLN (BioGRID) [PMID 31586073]; APP (BioGRID) [PMID 21244100, 21832049]; ARCN1 (BioGRID) [PMID 26344197]; ATG16L1 (BioGRID) [PMID 30196744]; BYSL (IntAct/BioGRID) [PMID 26186194, 26344197, 28514442, 33961781, 35271311]; CFTR (IntAct) [PMID 36012204]; CGAS (BioGRID) [PMID 30471916]; CLNS1A (BioGRID) [PMID 35271311]; COL8A1 (BioGRID) [PMID 33961781]; COP1 (BioGRID) [PMID 37689310]; CSNK1D (BioGRID) [PMID 26344197]; CSNK1E (BioGRID) [PMID 26344197]; CUL3 (BioGRID) [PMID 35563538]; DCAF11 (BioGRID) [PMID 37689310]; DCAF12 (BioGRID) [PMID 37689310]; DCAF13 (BioGRID) [PMID 29499938]; DCAF4 (BioGRID) [PMID 37689310]; DCAF7 (BioGRID) [PMID 37689310]; DDRGK1 (BioGRID) [PMID 32807901]; DNA2 (IntAct/BioGRID) [PMID 28514442, 33961781]; DRG1 (BioGRID) [PMID 35271311]; DYNC1I2 (BioGRID) [PMID 28718761]; EFTUD2 (BioGRID) [PMID 28515276]; EGLN3 (BioGRID) [PMID 26972000].
NOB1 interacts with ENG (IntAct/BioGRID) [PMID 31540324]; EP300 (BioGRID) [PMID 33742100]; FBXO6 (BioGRID) [PMID 22268729]; FTL (BioGRID) [PMID 33961781]; FTSJ3 (BioGRID) [PMID 24778252]; FZR1 (BioGRID) [PMID 33306668]; G3BP2 (BioGRID) [PMID 35271311]; GNB2 (BioGRID) [PMID 37689310]; GNL2 (BioGRID) [PMID 26344197]; HBP1 (BioGRID) [PMID 29911972]; HLA-DPA1 (IntAct/BioGRID) [PMID 26186194, 28514442, 33961781]; HSCB (IntAct/BioGRID) [PMID 28380382]; KLHL22 (IntAct/BioGRID) [PMID 28514442, 33961781]; LIN28A (BioGRID) [PMID 24778252]; LINC02910 (BioGRID) [PMID 33961781]; LRRC4C (IntAct/BioGRID) [PMID 28514442]; LTV1 (BioGRID) [PMID 35271311]; MAP3K14 (IntAct/BioGRID) [PMID 30833792]; METAP2 (BioGRID) [PMID 35271311]; MYC (BioGRID) [PMID 29467282]; MYCN (BioGRID) [PMID 35013218]; NFX1 (BioGRID) [PMID 31059266]; NPM1 (IntAct/BioGRID) [PMID 26496610]; NR2C2 (BioGRID) [PMID 30463901]; NR3C1 (BioGRID) [PMID 31182584].
NOB1 interacts with PLEKHA4 (BioGRID) [PMID 31091453]; PNO1 (IntAct/BioGRID) [PMID 26186194, 26344197, 28514442, 32296183, 33961781]; POC1A (IntAct/BioGRID) [PMID 26638075]; POLR1D (BioGRID) [PMID 26344197]; POLR3B (BioGRID) [PMID 26344197]; POMGNT2 (IntAct/BioGRID) [PMID 28514442]; PRKN (BioGRID) [PMID 35256949]; PRM2 (BioGRID) [PMID 33961781]; PRNP (IntAct/BioGRID) [PMID 18482256]; PSENEN (BioGRID) [PMID 33961781]; PYHIN1 (BioGRID) [PMID 28077445]; RACK1 (BioGRID) [PMID 35271311]; RARA (BioGRID) [PMID 26496610]; RBM39 (BioGRID) [PMID 35271311]; RBM42 (BioGRID) [PMID 35271311]; RBM8A (BioGRID) [PMID 35271311]; RECQL4 (BioGRID) [PMID 29229926]; RIOK1 (BioGRID) [PMID 35271311]; RIOK2 (BioGRID) [PMID 35271311]; RIOK3 (BioGRID) [PMID 35271311]; RIPK4 (IntAct/BioGRID) [PMID 26972000]; RNF2 (BioGRID) [PMID 24457600]; RPL10 (IntAct/BioGRID) [PMID 26496610]; RPS13 (BioGRID) [PMID 33961781]; RPS14 (IntAct/BioGRID) [PMID 28514442, 33961781].
NOB1 interacts with RPS16 (BioGRID) [PMID 33961781, 35271311]; RPS2 (IntAct/BioGRID) [PMID 26186194, 28514442, 33961781]; SERF2 (BioGRID) [PMID 33961781]; SLX9 (BioGRID) [PMID 35271311]; SRP19 (BioGRID) [PMID 35271311]; SRP9 (BioGRID) [PMID 35271311]; SSB (BioGRID) [PMID 35271311]; STAU1 (BioGRID) [PMID 36232890]; TAS2R42 (BioGRID) [PMID 33961781]; TIPARP (BioGRID) [PMID 35439318]; TOP3B (BioGRID) [PMID 35748872]; TRIM31 (BioGRID) [PMID 34650049]; TRIM67 (BioGRID) [PMID 36215168]; TSR1 (BioGRID) [PMID 26344197, 35271311]; TUBA4A (BioGRID) [PMID 34079125]; TULP3 (BioGRID) [PMID 33187986]; TXNL4B (BioGRID) [PMID 21048991]; UBE2O (BioGRID) [PMID 36273042]; UPF2 (BIND/IntAct/BioGRID/HPRD) [PMID 15231747]; UVSSA (BioGRID) [PMID 32355176]; VHL (BioGRID) [PMID 23612971]; VPS35 (BioGRID) [PMID 35271311]; WDR36 (BioGRID) [PMID 26344197]; XPO1 (BioGRID) [PMID 26673895]; ZBTB44 (BioGRID) [PMID 33961781].
NOB1 interacts with ZRANB1 (BioGRID) [PMID 35944360].